Organism: Homo sapiens
Source: Harmonizome dataset COSMIC Cell Line Gene Mutation Profiles
Set type: cell line
Association: gene-cell line associations by mutation of gene in cell line
Measurement: gene mutation by data aggregation

Genes (512):
ABCA12, ABCA3, ABCA9, ABCC11, ABCC5, ABCD4, ABCF2, ABCG2, ABR, ACACB, ACE, ACKR5, ACSM5, ACTN4, ADAM12, ADAM33, ADAMTS16, ADAMTSL1, ADAMTSL2, ADCY5, ADD2, ADGRF3, ADGRV1, ADRA1A, AFF1,
AFF2, AFG2B, AGFG2, ALAS1, ALPG, AMOT, ANGPTL1, ANKRD11, ANKRD36, ANKRD36C, ANKS1B, ANO7, ANTXR1, AOC2, AP2A2, APBB2, APLNR, APOB, ARHGAP20, ASAP2, ATAD5, ATG4C, ATP11A, ATR, B3GALT1,
B4GALNT4, BCAR3, BCO1, BFAR, BIRC8, BMP8B, BPIFB2, BRD9, BRF1, C2, C5AR1, CABP4, CACNA1B, CACNA1C, CACNA1S, CACNA2D3, CAMTA1, CAVIN2, CC2D1B, CCDC22, CCDC51, CCP110, CDC42BPB, CDC50A, CDH16,
CDH7, CDH8, CDHR2, CDHR5, CDKN1A, CDT1, CELF5, CFAP58, CFHR4, CFLAR, CFTR, CHAF1A, CHD5, CHMP4C, CLVS2, CNOT1, CNTN1, CNTNAP5, CNTRL, COL11A2, COL14A1, COL18A1, COL22A1, COL4A1, COQ3,
CPEB1, CPN2, CPS1, CPSF6, CRACR2B, CRB2, CREB3L4, CSMD2, CSMD3, CTNNA2, CUBN, CXCL12, DAXX, DCAF15, DCHS1, DCTN3, DDX3Y, DHCR7, DLGAP2, DNAH11, DNAH5, DNAJC21, DNM3, DOP1A, DPF3,
DPY19L1, DSC1, DUSP5, DYNC1H1, DYNC2I2, EHBP1, EIF2S2, EIF4ENIF1, EIF4G2, ELK1, EML6, ENTREP2, EPB41L3, EPB41L5, EPPK1, EXD3, F9, FAM111B, FAM135A, FANCI, FASN, FAT1, FBRS, FBXL16, FBXO10,
FBXO24, FBXO30, FCGRT, FCHO1, FCRL4, FCRL5, FMN1, FRG1, FSIP1, FTH1P19, FZD4, GABBR1, GABPB2, GAL3ST1, GALC, GALNT13, GALNT4, GAREM1, GDA, GIMAP1, GIMAP8, GLP1R, GPER1, GPLD1, GPRC5A,
GPRC6A, GRAMD1B, GRIA2, GRIK2, GRIN2B, GRIP1, GTF2H1, GTF3C1, H2AC16, H2AX, HBS1L, HDHD5, HEATR1, HEPHL1, HERC1, HGF, HIF3A, HIVEP3, HLTF, HOXB6, HOXD9, HSPD1, HTR1A, HTR2C, HTRA4,
IGDCC3, IGLL1, IGSF10, IGSF21, IMPDH1, INHBA, INSR, IP6K2, IQCC, ITGA8, ITIH2, JAKMIP1, KAT6A, KCNH7, KCNQ4, KCNU1, KDM3A, KDM4D, KDM4E, KDM6A, KEL, KIAA0825, KIF21B, KIF25, KIRREL3,
KLF12, KLHL12, KLHL17, KLHL34, KLRC3, KMT2C, KRIT1, KRTAP25-1, KRTAP4-6, L1TD1, LAMA1, LAMC3, LARP4B, LBX2, LCK, LHFPL5, LINC00207, LMNA, LMX1A, LRRC36, LRRN2, LTBP1, LUZP1, LYAR, MAGEA11,
MAP3K20, MAP3K4, MAP3K6, MAPT, MARCHF11, MAST1, MBD4, MCF2L, MED26, MGA, MMACHC, MMP10, MPHOSPH8, MS4A12, MTDH, MTR, MTRR, MUC12, MUC16, MUC19, MUC2, MUC4, MYH7B, MYH8, MYLK3,
MYO1B, MYO5B, MYOM2, MYOM3, MYT1L, NACA, NAGA, NBPF4, NBPF6, NDE1, NEBL, NEK1, NLRP4, NLRP5, NLRP7, NMNAT2, NOS2, NOTCH3, NOVA1, NPAT, NPC1L1, NPFFR2, NRXN2, NRXN3, NTMT2,
NUP205, OIT3, OLA1, OR10G9, OR10S1, OR1D2, OR2AP1, OR2L13, OR2T4, OR4N5, OR4P4, OR51D1, OR51Q1, OR52B4, OR56A1, OR5B17, OR6K6, OR6Y1, OR8H3, ORC1, OTOGL, OTOP2, P2RX7, PADI4, PALM2AKAP2,
PAPPA2, PAQR9, PBXIP1, PC, PCDHA2, PCDHA7, PCDHGA11, PCSK7, PDE11A, PDE1C, PDLIM5, PER2, PIF1, PIGT, PIK3R5, PIP4K2B, PKD2, PKHD1, PKNOX2, PLCH1, POGK, POLQ, POM121, POSTN, POT1,
POTEC, PPHLN1, PPL, PPP1R9A, PRDM9, PRLR, PRR12, PSMA7, PSMB11, PTCD3, PTK2B, PTPRD, PTPRJ, PTPRN2, PXDNL, PYGM, PYROXD2, PZP, RAB11FIP1, RAB11FIP3, RAB11FIP5, RAB3B, RAPGEF4, RARG, RASAL2,
RB1, RBKS, RBM20, RCAN3, RFC1, RFC5, RFWD3, RNF128, RNF139, RNF145, RNGTT, ROCK1, ROS1, RP1, RTN1, RTP2, RUNDC3B, RUNX1T1, RYR3, SAMD15, SCAF11, SCN3A, SCN3B, SDK1, SELE,
SENP7, SEPHS1, SERPINF1, SERPINF2, SGCD, SGIP1, SGSM2, SH2B1, SIPA1, SKAP1, SLC12A1, SLC16A9, SLC17A6, SLC36A4, SLC39A5, SLC41A3, SLC5A12, SLC8A1, SLC8A3, SLCO1A2, SLCO6A1, SMARCA4, SMC2, SMPDL3B, SMUG1,
SOHLH2, SORL1, SOX8, SPAG17, SPHKAP, SQSTM1, SRRT, SSBP3, STARD9, STAT5B, STMN2, STX1B, SUOX, SVEP1, SYNE1, SZT2, TAF1L, TANK, TARS3, TBC1D4, TBR1, TBXAS1, TCEAL6, TCHH, TENM1,
TENT5C, TEX15, TFEC, TKTL2, TMOD3, TNRC6A, TNRC6B, TOGARAM1, TOMM22, TOP3A, TOPORS, TP53, TPBG, TPCN1, TPCN2, TPP2, TREM1, TRHDE, TRIM48, TRIM49C, TRIM64B, TRIO, TRPA1, TRPM7, TSPAN12,
TTC7B, TTN, TXLNB, UBE3B, UBXN6, UCN, UFL1, UGT2A1, UNC13C, UPP1, USP20, USP25, VPS13C, VWA5A, WDR17, WSB1, WWC3, YBX1, ZC3H4, ZCCHC2, ZDHHC11, ZFC3H1, ZFHX3, ZFHX4, ZFPM1,
ZMYM4, ZNF107, ZNF227, ZNF521, ZNF600, ZNF609, ZNF644, ZNF670, ZNF708, ZNF862, ZNG1C, ZSCAN21

Gene set: COR-L95
disease: carcinoma, small cell (Cell Line Ontology, CLO_0002595)
